Jaagsiekte sheep retrovirus: curated Gene Ontology annotations
Source: UniProt-GOA
Evidence codes: IDA direct assay; IPI physical interaction; ISS sequence or structural similarity

dUTP diphosphatase activity (molecular function, GO:0004170)
- pro (Gag-Pro polyprotein): enables, ISS
- pol (Gag-Pro-Pol polyprotein): enables, ISS

enzyme binding (molecular function, GO:0019899)
- env (Envelope glycoprotein): enables, IPI with UniProtKB:Q12891 PMID:16191204

protein binding (molecular function, GO:0005515)
- env: enables, IPI with UniProtKB:Q12891 PMID:12676986

viral process (biological process, GO:0016032)
- env: involved in, IDA PMID:16873259
